Organism: Rattus norvegicus
Source: Gene Ontology annotations
Aspect: cellular component
Evidence codes: IBA biological aspect of ancestor

Genes annotated directly (2):
- Pdss1: part of, IBA
- Pdss2: part of, IBA

Further genes annotated to more specific terms (2):
Dhdds, Nus1

GO term: polyprenyl diphosphate synthase complex
A complex that possesses polyprenyl diphosphate synthase activity involved in the synthesis of the isoprenoid chain of ubiquinone whose length varies between organisms.
Identifier: GO:0032476
Parent terms: is a transferase complex
Child terms with annotated genes: heterotetrameric polyprenyl diphosphate synthase complex (2); dehydrodolichyl diphosphate synthase complex (2)
